Compounds and their targets, Probes & Drugs
Organism: Homo sapiens

PD228819: RXFP1 (biochemical pActivity 5.25)
PD233378: RXFP1 (biochemical pActivity 5.3)
PD228483: RXFP1 (biochemical pActivity 5.35)
PD230460: RXFP1 (biochemical pActivity 5.35)
PD226285: RXFP1 (biochemical pActivity 5.35); IMPA1 (biochemical pActivity 5.5); MAPT (biochemical pActivity 4.6)
PD233523: RXFP1 (biochemical pActivity 5.35); TP53 (biochemical pActivity 4.7)
PD227055: RXFP1 (biochemical pActivity 5.45)
PD227450: RXFP1 (biochemical pActivity 5.5)
PD231394: RXFP1 (biochemical pActivity 5.5)
PD229775: RXFP1 (biochemical pActivity 5.5); IMPA1 (biochemical pActivity 7.45); MAPT (biochemical pActivity 4.42)
PD230242: RXFP1 (biochemical pActivity 5.5); NPSR1 (biochemical pActivity 5.9); ALDH1A1 (biochemical pActivity 4.4)
Bucladesine sodium salt: RXFP1 (biochemical pActivity 6.2)
compound 6641: RXFP2 (agonist; biochemical pActivity 6.42)
INSL3 B chain dimer analogue 8: RXFP2 (antagonist; biochemical pActivity 8.5)
A(10-24)INSL3: RXFP2 (antagonist; biochemical pActivity 8.67)
A(9-26)INSL3: RXFP2 (antagonist; biochemical pActivity 9.14)
PD046417: RXFP3 (allosteric modulator; biochemical pActivity 6.12)
RLX-33: RXFP3 (antagonist; biochemical pActivity 5.63; cellular pActivity 5.42); TMEM97 (biochemical pActivity 5.5)
PD128387: RXFP3 (cellular pActivity 7.09); RXFP4 (cellular pActivity 5.31)
WNN0109-C011: RXFP4 (agonist; biochemical pActivity 4.47); RXFP3 (agonist; biochemical pActivity 5.6)
JK1: RXFP4 (agonist; biochemical pActivity 5.58)
DC591053: RXFP4 (agonist; biochemical pActivity 6.95)
compound 7a [PMID: 33730669]: RXFP4 (agonist; biochemical pActivity 7.3)
RXFP3/4 agonist 2: RXFP4 (agonist; biochemical pActivity 8.57; cellular pActivity 8.57); RXFP3 (agonist; biochemical pActivity 7.84; cellular pActivity 7.91)
compound 4 [PMID: 30824200]: RXFP4 (agonist; biochemical pActivity 8.8); RXFP3 (agonist; biochemical pActivity 7.89)
JP3000: RXRA (agonist); RXRB (agonist); RXRG (agonist)
methoprene acid: RXRA (agonist; biochemical pActivity 5.7)
fluorobexarotene: RXRA (agonist; biochemical pActivity 7.64)
PA451: RXRA (antagonist)
UVI 3003: RXRA (antagonist); RXRB (antagonist)
K-80003: RXRA (antagonist; biochemical pActivity 5.62)
HX 531: RXRA (antagonist; biochemical pActivity 6.05; cellular pActivity 6.05); RXRB (cellular pActivity 7.36); RXRG (cellular pActivity 6.42)
PA 452: RXRA (antagonist; biochemical pActivity 7.11; cellular pActivity 6.85); PPARG (cellular pActivity 8.0); NR1H3 (cellular pActivity 6.52)
K8012: RXRA (biochemical pActivity 5.0)
PD128941: RXRA (biochemical pActivity 5.5)
PD128278: RXRA (biochemical pActivity 6.05); NR4A2 (cellular pActivity 6.05)
PD128940: RXRA (biochemical pActivity 6.2)
CD3254: RXRA (biochemical pActivity 6.26)
UAB-30: RXRA (biochemical pActivity 7.02; cellular pActivity 6.08)
BPA-B9: RXRA (biochemical pActivity 7.12)
